positive regulation of interleukin-8 production
Homo sapiens, Harmonizome dataset GO Biological Process Annotations

Any process that activates or increases the frequency, rate, or extent of interleukin-8 production. (Gene Ontology, GO_0032757)

Link: http://amigo.geneontology.org/amigo/term/GO:0032757
Set type: biological process
Association: gene-biological process associations from curated gene annotations
Measurement: association by literature curation

Genes (37):
- DDIT3 (DNA damage inducible transcript 3)
- TLR4 (toll like receptor 4)
- IL1B (interleukin 1 beta)
- PARK7 (Parkinsonism associated deglycase)
- FCN1 (ficolin 1)
- WNT5A (Wnt family member 5A)
- TLR8 (toll like receptor 8)
- TLR5 (toll like receptor 5)
- ZNF580 (zinc finger protein 580)
- PRKD2 (protein kinase D2)
- HYAL2 (hyaluronidase 2)
- CD58 (CD58 molecule)
- LBP (lipopolysaccharide binding protein)
- PRG3 (proteoglycan 3, pro eosinophil major basic protein 2)
- TNF (tumor necrosis factor)
- MAVS (mitochondrial antiviral signaling protein)
- RIPK1 (receptor interacting serine/threonine kinase 1)
- PYCARD (PYD and CARD domain containing)
- SERPINE1 (serpin family E member 1)
- TLR9 (toll like receptor 9)
- CD2 (CD2 molecule)
- TLR2 (toll like receptor 2)
- F2RL1 (F2R like trypsin receptor 1)
- NLRP10 (NLR family pyrin domain containing 10)
- ADIPOQ (adiponectin, C1Q and collagen domain containing)
- F2R (coagulation factor II thrombin receptor)
- FFAR2 (free fatty acid receptor 2)
- TLR3 (toll like receptor 3)
- ELANE (elastase, neutrophil expressed)
- FADD (Fas associated via death domain)
- TLR7 (toll like receptor 7)
- GDF2 (growth differentiation factor 2)
- AFAP1L2 (actin filament associated protein 1 like 2)
- RIGI (RNA sensor RIG-I)
- APOA2 (apolipoprotein A2)
- BCL10 (BCL10 immune signaling adaptor)
- TIRAP (TIR domain containing adaptor protein)
